# response to amino acid

Organism: Homo sapiens
Source: Gene Ontology annotations
Aspect: biological process
Evidence codes: IDA direct assay; IEA electronic annotation; IMP mutant phenotype

Any process that results in a change in state or activity of a cell or an organism (in terms of movement, secretion, enzyme production, gene expression, etc.) as a result of an amino acid stimulus. An amino acid is a carboxylic acids containing one or more amino groups.

Genes annotated directly (4):
- GPRC6A (G protein-coupled receptor class C group 6 member A): involved in, IDA PMID:17478059; IEA
- MEAK7 (MTOR associated protein MEAK7): involved in, IDA PMID:29750193
- MTOR (mechanistic target of rapamycin kinase): involved in, IDA PMID:18497260
- RRAGC (Ras related GTP binding C): involved in, IMP PMID:27222292; IEA

Genes annotated directly: involved in, IEA (14):
- ALAD (aminolevulinate dehydratase)
- ASS1 (argininosuccinate synthase 1)
- CASP3 (caspase 3)
- CDO1 (cysteine dioxygenase type 1)
- CHUK (component of inhibitor of nuclear factor kappa B kinase complex)
- CPS1 (carbamoyl-phosphate synthase 1)
- EDN1 (endothelin 1)
- GSTP1 (glutathione S-transferase pi 1)
- LYN (LYN proto-oncogene, Src family tyrosine kinase)
- MTHFR (methylenetetrahydrofolate reductase)
- MYD88 (MYD88 innate immune signal transduction adaptor)
- PPP1R9B (protein phosphatase 1 regulatory subunit 9B)
- RRAGD (Ras related GTP binding D)
- SST (somatostatin)

Further genes annotated to more specific terms (93):
AIFM1, NEURL1, PRMT1, PIK3C3, SESN1, RRAGB, ATP6V1A, CREB1, PDX1, Homo sapiens (human) ncRNA, MIR762, CPEB1, GLRA1, GHSR, MIR421, SESN2, SIX1, GRIA1, MIR342, KCNB1, HMGCS2, HCN1, HNRNPD, MIR224, LAMTOR2,
MIR545, TOMM20, LAMTOR3, ATP6V1E1, LCN2, AMIGO1, LARS1, PRKN, HPCA, RRAGA, BCL11A, TNF, EP300, GCLM, KCNC2, CASTOR1, ATP6V1D, SPAAR, GCLC, TOMM70, NSMF, ATP6AP1, CASTOR3P, XBP1, HNF1A,
FYN, STAMBPL1, MAT2A, TMBIM6, GRIN1, PIK3CA, SH3BP4, SLC7A5, ATP6V0C, UBR1, MIR455, PNPLA3, GRIN2D, LAMTOR4, EIF2S1, SLC38A9, RBX1, UBR2, PCNA, TUBA1A, LAMTOR1, HNRNPAB, CYBB, SAMTOR, CPEB3,
F7, RPTOR, HSPA9, MIR95, CUL3, CPEB4, LAMTOR5, CASTOR2, CAPN2, SESN3, GLRA2, ATP6V0D1, EGFR, CYBA, KLHL22, NFE2L2, IPO5, BAIAP2

Identifier: GO:0043200
Synonyms: response to amino acid stimulus
Parent terms: is a response to acid chemical
Child terms with annotated genes: response to L-leucine (16); cellular response to amino acid stimulus (77); response to thyroxine (5); response to L-glutamate (17); response to L-arginine (4); response to kainic acid (4); response to methionine (5); response to L-glutamine (3); response to 3,3',5-triiodo-L-thyronine (4); response to glycine (3)
